Organism: Homo sapiens
Source: BloodGen3 blood transcription modules
Method: co-expression across 16 blood transcriptome conditions

Genes (16):
RAPGEF6, SACM1L, CMPK1, NCOR2, HSPD1, SLC66A3, ADRM1, PPCS, GIMAP8, VDAC1, SUMO2, CIAO1, SUMO3, URM1, AXIN1, DCAF7

Module: M14.61 Protein modification
Module aggregate: A2
